# Cimetidine Action Pathway

Organism: Homo sapiens
Source: SMPDB, Enrichment Map gene sets

Genes (10):
ATP4A ATP4B CA1 CCKBR CHRM3 CLIC2 GAST HRH2 SST SSTR4

Identifier: SMP0000232
